Organism: Xenopus laevis
Source: Gene Ontology annotations
Aspect: cellular component
Evidence codes: IEA electronic annotation

Genes annotated directly: located in, IEA (19):
atg9a.L, atg9a.S, atp13a2.L, atp6ap2.L, atp6ap2.S, lamp2.L, lamp2.S, map1lc3a.L, map1lc3b.S, rab24.L, rab24.S, rab30.L, rab30.S, snap29.L, snap29.S, tm9sf1.L, tm9sf1.S, tmem150b.L, tmem150b.S

GO term: autophagosome membrane
The lipid bilayer surrounding an autophagosome, a double-membrane-bounded vesicle in which endogenous cellular material is sequestered.
Identifier: GO:0000421
Synonyms: autophagic vacuole membrane
Parent terms: is a vacuolar membrane; part of autophagosome
